Organism: Homo sapiens
Source: Harmonizome dataset HuBMAP ASCT+B Annotations
Set type: cell type
Association: gene-cell type associations from curated genetic association studies
Measurement: association by various assays and literature curation

Genes (9):
- C1orf162 (chromosome 1 open reading frame 162)
- CCL19 (C-C motif chemokine ligand 19)
- CCR7 (C-C motif chemokine receptor 7)
- CD53 (CD53 molecule)
- CLEC7A (C-type lectin domain containing 7A)
- CORO1A (coronin 1A)
- FCER1G (Fc epsilon receptor Ig)
- LAD1 (ladinin 1)
- PTPRC (protein tyrosine phosphatase receptor type C)

Gene set: Respiratory system_CT1_migratory dendritic cell
Link: http://purl.obolibrary.org/obo/CL_4033045
